GO term: oxaloacetate transport
Species: Rattus norvegicus
Database: Gene Ontology annotations
Description: The directed movement of oxaloacetate, the anion of oxobutanedioic acid, into, out of or within a cell, or between cells, by means of some agent such as a transporter or pore.
Identifier: GO:0015729
Parent terms: is a C4-dicarboxylate transport
Child terms with annotated genes: oxaloacetate(2-) transmembrane transport (2)
Aspect: biological process
Evidence codes: IBA biological aspect of ancestor; ISO sequence orthology; ISS sequence or structural similarity

Genes annotated directly (2):
- Slc13a5 (solute carrier family 13 member 5): involved in, ISS; IBA; ISO
- Slc25a10 (solute carrier family 25 member 10): involved in, IBA

Further genes annotated to more specific terms (1):
- Ucp2 (uncoupling protein 2)
